CHEMBL439884
Homo sapiens, DSigDB

Evidence: Therapeutic Target Database

Inhibitor (4):
NPY1R, NPY2R, NPY4R, NPY4R2
